# MYB49 binding targets

Organism: Arabidopsis thaliana
Source: Plant Cistrome DAP-seq (O'Malley et al. 2016)
Assay: DAP-seq on PCR-amplified, unmethylated leaf genomic DNA
Peaks: 3814
Target rule: peak summit from 1,000 bp upstream to 200 bp downstream of the gene start

Genes with a peak near their start (1172):
4CL2, 5PTASE11, AAE2, AAP3, ABCB20, ABCB26, ABCB28, ABCG16, ABCG2, ABCG20, ABCG23, ABCI12, ABCI19, ACBP6, ACLA-2, ACLB-1, ACLB-2, ACR6, ADT4, ADT6, AER, AGD6, AGL18, AGL24, AGL52,
AGL61, AGO4, AGO7, AGO9, AGP19, AGP2, AGT2, AHP3, ALDH2B7, ALDH3F1, AN, ANNAT2, AOX1C, APG1, APR1, APX1, APX5, ARAC5, ARF1, arpc2b, AS2, ASF1B, ASP4, AT1G01115, AT1G01230,
AT1G01350, AT1G01570, AT1G02060, AT1G02110, AT1G02470, AT1G02480, AT1G03040, AT1G03390, AT1G03545, AT1G03820, AT1G04320, AT1G05270, AT1G05310, AT1G05320, AT1G05450, AT1G06000, AT1G06010, AT1G06170, AT1G06265, AT1G06340, AT1G07220, AT1G07450, AT1G07460, AT1G07760, AT1G07795,
AT1G07885, AT1G08040, AT1G09176, AT1G09220, AT1G09932, AT1G10150, AT1G10350, AT1G10850, AT1G10900, AT1G11112, AT1G11120, AT1G11230, AT1G11320, AT1G11360, AT1G11730, AT1G11850, AT1G12000, AT1G12470, AT1G12570, AT1G13195, AT1G13448, AT1G13470, AT1G13635, AT1G14430, AT1G14450,
AT1G14455, AT1G14688, AT1G14940, AT1G14950, AT1G15250, AT1G15260, AT1G15270, AT1G15280, AT1G15770, AT1G16180, AT1G16480, AT1G18265, AT1G18735, AT1G19000, AT1G19190, AT1G19485, AT1G19930, AT1G19970, AT1G19980, AT1G20220, AT1G20290, AT1G20816, AT1G21400, AT1G21420, AT1G21470,
AT1G21530, AT1G21740, AT1G22010, AT1G22067, AT1G22320, AT1G22403, AT1G22410, AT1G22470, AT1G23110, AT1G23120, AT1G23250, AT1G23970, AT1G24140, AT1G24320, AT1G24330, AT1G25570, AT1G26200, AT1G26590, AT1G26640, AT1G26650, AT1G26761, AT1G26930, AT1G29070, AT1G29540, AT1G29785,
AT1G29790, AT1G29880, AT1G30750, AT1G30780, AT1G31935, AT1G32172, AT1G32928, AT1G33170, AT1G33490, AT1G33500, AT1G35180, AT1G35181, AT1G35333, AT1G35516, AT1G43580, AT1G44970, AT1G46840, AT1G47280, AT1G47940, AT1G48400, AT1G48570, AT1G49450, AT1G50140, AT1G50691, AT1G50930,
AT1G51380, AT1G51745, AT1G52490, AT1G52590, AT1G52820, AT1G52855, AT1G53200, AT1G53210, AT1G54540, AT1G54590, AT1G54610, AT1G54950, AT1G55040, AT1G55050, AT1G55210, AT1G55615, AT1G56040, AT1G56050, AT1G56140, AT1G56233, AT1G56270, AT1G56310, AT1G56320, AT1G58230, AT1G58310,
AT1G59453, AT1G59790, AT1G60400, AT1G60783, AT1G61150, AT1G61670, AT1G61795, AT1G62060, AT1G62070, AT1G63080, AT1G63140, AT1G63295, AT1G63870, AT1G64330, AT1G64370, AT1G64610, AT1G64680, AT1G64910, AT1G65481, AT1G65483, AT1G65720, AT1G66110, AT1G66480, AT1G66530, AT1G66810,
AT1G66820, AT1G67635, AT1G67670, AT1G67700, AT1G67855, AT1G68440, AT1G68850, AT1G69350, AT1G69630, AT1G70500, AT1G71780, AT1G72010, AT1G72240, AT1G72510, AT1G72950, AT1G73066, AT1G73340, AT1G73890, AT1G74120, AT1G74130, AT1G74790, AT1G75370, AT1G75530, AT1G75760, AT1G75970,
AT1G76065, AT1G76070, AT1G77500, AT1G77932, AT1G78110, AT1G78230, AT1G78400, AT1G78480, AT1G78790, AT2G01010, AT2G01023, AT2G01600, AT2G01800, AT2G02750, AT2G04400, AT2G04480, AT2G07215, AT2G07687, AT2G14440, AT2G14860, AT2G14870, AT2G15580, AT2G16760, AT2G17680, AT2G17723,
AT2G17880, AT2G18162, AT2G18210, AT2G18370, AT2G18917, AT2G19000, AT2G20921, AT2G21100, AT2G21120, AT2G21200, AT2G21210, AT2G21430, AT2G21570, AT2G21690, AT2G22370, AT2G22530, AT2G22805, AT2G22890, AT2G23450, AT2G23910, AT2G24030, AT2G24310, AT2G24700, AT2G26750, AT2G26780,
AT2G26800, AT2G28010, AT2G28940, AT2G28960, AT2G28970, AT2G29040, AT2G29210, AT2G29360, AT2G30150, AT2G30350, AT2G30720, AT2G30730, AT2G31590, AT2G31670, AT2G32190, AT2G33650, AT2G33705, AT2G34110, AT2G34170, AT2G34510, AT2G34530, AT2G34540, AT2G34590, AT2G34610, AT2G35810,
AT2G36210, AT2G36355, AT2G36860, AT2G36881, AT2G37030, AT2G37070, AT2G37120, AT2G37478, AT2G37480, AT2G37670, AT2G37890, AT2G38152, AT2G38500, AT2G40116, AT2G40802, AT2G41170, AT2G41810, AT2G42060, AT2G42100, AT2G42360, AT2G42480, AT2G42485, AT2G42660, AT2G42780, AT2G42835,
AT2G42860, AT2G43137, AT2G43138, AT2G43160, AT2G43320, AT2G43390, AT2G43720, AT2G44130, AT2G44250, AT2G44430, AT2G45300, AT2G45610, AT2G46290, AT2G46320, AT2G46550, AT2G47370, AT2G47380, AT2G48030, AT2G48130, AT3G01450, AT3G01580, AT3G01810, AT3G01880, AT3G01980, AT3G02315,
AT3G02320, AT3G02360, AT3G02390, AT3G02880, AT3G03700, AT3G04360, AT3G04540, AT3G04650, AT3G04960, AT3G05060, AT3G05320, AT3G05425, AT3G07460, AT3G07470, AT3G07480, AT3G07750, AT3G08670, AT3G08890, AT3G08960, AT3G09010, AT3G09720, AT3G09730, AT3G09975, AT3G09980, AT3G09990,
AT3G11000, AT3G11100, AT3G11210, AT3G11285, AT3G11490, AT3G11780, AT3G11800, AT3G13226, AT3G13228, AT3G13240, AT3G13590, AT3G13660, AT3G13760, AT3G14380, AT3G14960, AT3G15010, AT3G15720, AT3G15770, AT3G15830, AT3G15920, AT3G16710, AT3G17120, AT3G17130, AT3G19360, AT3G19370,
AT3G19900, AT3G19910, AT3G19920, AT3G20395, AT3G21330, AT3G22540, AT3G22600, AT3G22620, AT3G22845, AT3G23390, AT3G23460, AT3G23860, AT3G24030, AT3G24230, AT3G25030, AT3G25600, AT3G25790, AT3G25855, AT3G25950, AT3G26430, AT3G26750, AT3G26760, AT3G26770, AT3G26960, AT3G27200,
AT3G27570, AT3G27600, AT3G27630, AT3G27640, AT3G28460, AT3G29010, AT3G29050, AT3G29630, AT3G30222, AT3G30805, AT3G41762, AT3G41768, AT3G41979, AT3G42390, AT3G42728, AT3G43270, AT3G43291, AT3G43420, AT3G43890, AT3G44230, AT3G44610, AT3G44765, AT3G45490, AT3G45700, AT3G45800,
AT3G45840, AT3G47540, AT3G48880, AT3G49560, AT3G49650, AT3G49820, AT3G49840, AT3G50200, AT3G50337, AT3G50400, AT3G50420, AT3G50840, AT3G51510, AT3G52350, AT3G54250, AT3G55420, AT3G55573, AT3G55580, AT3G55860, AT3G55870, AT3G57110, AT3G57340, AT3G58330, AT3G58430, AT3G60370,
AT3G60450, AT3G60560, AT3G60590, AT3G60760, AT3G61800, AT3G61810, AT3G62180, AT3G62960, AT3G63445, AT3G66652, AT4G00695, AT4G01335, AT4G01355, AT4G01990, AT4G02340, AT4G02410, AT4G02420, AT4G03140, AT4G03420, AT4G03570, AT4G05620, AT4G06599, AT4G08555, AT4G09810, AT4G10260,
AT4G10596, AT4G10603, AT4G10815, AT4G10820, AT4G11393, AT4G11745, AT4G12115, AT4G12500, AT4G12870, AT4G13450, AT4G14342, AT4G14345, AT4G15680, AT4G15820, AT4G15960, AT4G16530, AT4G17680, AT4G17830, AT4G18310, AT4G19645, AT4G20390, AT4G20420, AT4G21640, AT4G21902, AT4G22753,
AT4G23390, AT4G24130, AT4G24430, AT4G24810, AT4G24975, AT4G25030, AT4G25845, AT4G26400, AT4G26580, AT4G26582, AT4G26650, AT4G26880, AT4G27020, AT4G27570, AT4G27870, AT4G28150, AT4G28230, AT4G28340, AT4G28350, AT4G28450, AT4G28460, AT4G29030, AT4G29620, AT4G29630, AT4G29970,
AT4G30470, AT4G30750, AT4G31360, AT4G31960, AT4G32120, AT4G32140, AT4G32272, AT4G32470, AT4G33160, AT4G33170, AT4G33865, AT4G33910, AT4G33960, AT4G34215, AT4G34550, AT4G35170, AT4G36032, AT4G36170, AT4G36640, AT4G37710, AT4G38080, AT4G38980, AT4G39470, AT4G39630, AT4G39756,
AT4G39925, AT4G39952, AT4G40011, AT5G02025, AT5G02540, AT5G02580, AT5G02640, AT5G02670, AT5G03500, AT5G03668, AT5G03990, AT5G04970, AT5G05320, AT5G05640, AT5G07475, AT5G07710, AT5G07820, AT5G08250, AT5G08390, AT5G08600, AT5G09270, AT5G09480, AT5G09880, AT5G09910, AT5G10160,
AT5G10350, AT5G11020, AT5G11225, AT5G11650, AT5G12460, AT5G13410, AT5G13900, AT5G14130, AT5G14140, AT5G14150, AT5G14160, AT5G14230, AT5G14410, AT5G14520, AT5G15180, AT5G15200, AT5G15360, AT5G16250, AT5G16740, AT5G16920, AT5G17090, AT5G17160, AT5G17410, AT5G18755, AT5G18840,
AT5G19060, AT5G19175, AT5G19485, AT5G19580, AT5G19590, AT5G19830, AT5G20120, AT5G20500, AT5G22450, AT5G22700, AT5G23240, AT5G23520, AT5G23760, AT5G24350, AT5G24760, AT5G25170, AT5G25290, AT5G25320, AT5G26262, AT5G26620, AT5G26731, AT5G27238, AT5G28500, AT5G34780, AT5G35730,
AT5G36230, AT5G37485, AT5G37490, AT5G37690, AT5G38310, AT5G38320, AT5G38650, AT5G39010, AT5G39020, AT5G39080, AT5G39580, AT5G39581, AT5G39600, AT5G40570, AT5G42232, AT5G42620, AT5G42740, AT5G43020, AT5G43570, AT5G43930, AT5G44220, AT5G44350, AT5G45120, AT5G45180, AT5G45470,
AT5G45475, AT5G45760, AT5G45910, AT5G45920, AT5G46080, AT5G46600, AT5G46900, AT5G47030, AT5G47250, AT5G47260, AT5G47400, AT5G47700, AT5G47710, AT5G47800, AT5G47980, AT5G48710, AT5G49040, AT5G49050, AT5G49870, AT5G50040, AT5G51530, AT5G51780, AT5G52030, AT5G52130, AT5G52330,
AT5G53710, AT5G53720, AT5G53730, AT5G53990, AT5G54020, AT5G55010, AT5G55125, AT5G55140, AT5G55340, AT5G55720, AT5G55860, AT5G55970, AT5G56260, AT5G56770, AT5G57650, AT5G57655, AT5G57860, AT5G58400, AT5G58530, AT5G58540, AT5G58620, AT5G58640, AT5G58920, AT5G59105, AT5G59840,
AT5G59860, AT5G60710, AT5G61100, AT5G62140, AT5G62210, AT5G62580, AT5G62910, AT5G63350, AT5G63480, AT5G65015, AT5G65130, AT5G65575, AT5G65580, AT5G66050, AT5G66120, AT5G66550, AT5G67130, ATA27, ATCHX7, ATERDJ3A, AtHB23, ATMAP65-6, AtMT4a, ATN1, ATPXG2,
ATRAD17, ATRZ-1A, ATSPO11-1, AUG5, BAS, BCAT-1, BCDH BETA1, BCE2, BEE1, bHLH38, BIO1, BIR6, BLT, BPC6, BZIP17, bZIP2, C4H, Cand8, CASP5, CAT2, CB5-B, CBL, CBL1, CBL3, CBR,
CCD1, CcdA, CCoAOMT1, CCR1, CDKD1;1, CDPK1, CEL5, CER1, CER4, CHIA, CHX21, chx28, CIPK2, CLE20, CLE6, CLPB4, COL2, COP9, CORI3, CP12-3, CPK33, Cpn60beta3, cPT5, CRL2, CRLK1,
CSA1, CSDP1, CYP704B1, CYP77A9, CYP79B2, CYP81D1, CYP81D11, CYP82F1, CYP86A2, CYP86A4, CYP86A8, CYP86B1, CYP96A11, CYP96A9, CYSC1, CYSD1, DAD2, DCP1, DCP5-L, DDL, DEL3, DET1, DFR, DGK6, DHAR3,
DHNAT1, DIN4, DJ1F, DL1C, DML2, DOF2.4, DOT1, DRL1, DUF 10, ECP63, ECT1, EDA4, EEL, EHB1, EIF4G, EMB1080, EMB1135, emb1138, EMB1144, EMB175, EMB2107, EMB2219, EMB2743, EMB2745, ENDO4,
ENDO5, ERF104, ERS2, ESP, ETFQO, EXO70A2, EXO70H2, FADA, FaTA, FBA4, FC2, FCA, FD3, FKBP53, FLA1, FLS3, FOLK, FRA1, FRS8, FUS12, GA2OX6, GALS2, GAPC2, GAUT12, GGPS2,
GGT1, GH3.4, GL2, GLB1, GLN1.3, GolS10, GORK, GPAT4, GPAT5, GPAT7, GPDHC1, GPK1, GPX1, GRP18, GRX480, GSL8, GSNAP, GSTU8, GUN1, GXM3, HCT, HHP1, HOS10, HSP93-III, HTB4,
IAA15, IAA29, IBH1, IBS1, ICME-LIKE1, IGMT5, ILP1, ILR2, INT1, IOS1, IPK1, iqd17, iqd32, IRX1, ISA3, J8, JAZ10, JMJ18, KAB1, KAT5, KCR1, KCS1, KCS10, KCS13, KUP5,
LAC12, LAC16, LAP3, LAP5, LAP6, LBD1, LBD20, LCR12, LCR62, LCR80, LOG2, LPA2, LPR1, LpxK, LTA2, LUP5, LYK4, LysoPL2, MAC3B, MAPR3, MAT3, MBD9, MBP2, MBR1, MEE22,
MEE3, MEMB11, MFP2, MIND, MIOX1, MIR159a, MIR167d, MIR169m, MIR171c, MIR416, MIR835, MIR866, MIR869, MLO11, MMH-1, MS2, MSD1, MSL5, MT1C, MTPB1, MYB117, MYB23, MYB3, MYB31, MYB32,
MYB33, MYB41, MYB42, MYB84, MYB89, NAC090, NAC096, NEK5, NF-YC1, NF-YC4, NIP4;2, NPGR2, NRT2.3, NRT2.6, NSP4, NUDT11, NUDT6, OCT6, OFP17, OFP5, OPR2, ORP4B, OVA2, P40, PAL1,
PAO5, PAP29, PAS1, PBL1, PCS2, PDH-E1 ALPHA, PDLP4, PEL3, PELPK2, PEX3-1, PGAZAT, PHOS32, PHT2;1, PIP1;5, PIP1B, PLDBETA2, PMEPCRF, PMI1, PMT6, PNP-A, PnsB5, POLA2, PP2-B14, PRAF1, PRMT3,
PROPEP3, PRORP3, PRP2, PSAT, PSBP-1, PSK5, PTAC18, PTR5, PUM19, PYD4, QWRF8, RALFL24, RAN2, RAN4, RANGAP1, RAP2.6, RbcX2, RBL7, RCI2B, RD19, RECQSIM, RGS1, RGTA1, RIC2, RIN4,
RLK902, RLP36, RMV1, ROP1, ROPGEF6, rps15ab, RPS18C, RPT2, RS40, RTFL15, RUS6, RWA4, SAM-2, SAM1, SAR1, SCL30, SCO2, scpl25, scpl35, SDR2, SFGH, SHN1, SK41, SNF7.2, SNOR108,
SNRK2.7, SNRK2.9, SPK1, SPL4, SRD2, SRO1, SSR16, ST4B, STO, STY8, SUT4, SWEET7, SYP52, SYP61, SYP73, TBL1, TBL20, TBL33, TDP1, TET3, THO5, Tic20-V, TIF3H1, TIFY8, TIL1,
TIM13, TOC75-IV, TOM20-2, TOM40, TOP1ALPHA, TOPP1, TOPP4, TPS14, TPS4, TPX2, TRM31, TRM6, TRN2, TRP1, TSB1, TSB2, TT4, TTG2, TXND9, UBC2, UBC30, UBP18, UBP9, UGT71C3, UGT71C4,
UGT72B3, UGT73B4, UGT84B2, ULI3, ULT2, UMAMIT36, UMAMIT8, UND, VAMP725, WRKY18, WRKY19, WRKY24, WRKY31, WRKY56, WRKY74, XBAT33, YLS5, YSL7, YUC11, ZAT6, ZFP1, ZFP8

Family: MYB
Product: myb domain protein 49
GEO sample: GSM1925450
